Gene list: cav
Species: Homo sapiens
Database: Harmonizome dataset GeneRIF Biological Term Annotations
Set type: biological term
Association: gene-biological term associations from literature-supported statements describing functions of genes
Measurement: association by literature curation

Genes (8):
- CACNA1G (calcium voltage-gated channel subunit alpha1 G)
- CACNA1H (calcium voltage-gated channel subunit alpha1 H)
- CACNA1A (calcium voltage-gated channel subunit alpha1 A)
- HLA-G (major histocompatibility complex, class I, G)
- TNF (tumor necrosis factor)
- CACNA1S (calcium voltage-gated channel subunit alpha1 S)
- RIMS1 (regulating synaptic membrane exocytosis 1)
- CACNA1C (calcium voltage-gated channel subunit alpha1 C)
